# ZNF394 (zinc finger protein 394)

Organism: Homo sapiens
Source: TFLink, small- and large-scale evidence

Targets (930):
NPHP3 AIRIM FAAP100 TUBGCP4 TRIM46 USP15 THG1L ARL6IP1 EMILIN2 ABCF2 TRIM65 BPNT2 EIF4B HEMK1 CORO1C DNAJC5B AASDH SHOC2 ILDR1 CEACAM21 HIPK1 RCOR1 DUS2 UTP4 HMG20B
SLC1A5 TRIM35 GNA12 UBTF INAVA KAT8 EIF4A3 ALDH1A2 CBLN3 EIF5 H2BC11 DAZAP2 ERMAP PPP1R7 TPGS1 RAD54B ZNF697 ZFPM2 SH2B3 HK2 SUCLG2 TAFA2 SLC7A7 NXT1 RPS4X
LRRC45 PSMC3 TAB1 MMD SPMIP10 ANGPTL6 TNRC6C TXNDC11 FHIP2B EDRF1 DNM1L RORA RYR3 PPOX AKAP9 KRTCAP2 PNPLA7 SRSF1 YEATS2 GASK1A NCOA2 TARBP1 PKNOX1 TNFRSF10B ZNF408
NHLRC2 UQCRH SSBP1 FES CFL1 UTP14A EZR TRIM37 ARPC4-TTLL3 NDUFS7 SOAT1 SCN3B CCT6B TRIM55 KDELR1 INO80E CYP2A7 SALL2 HOXD8 CXXC1 VPS50 LRP12 WASHC3 KRT8 PPP6R3
MOSPD1 XRRA1 MRPL44 CLHC1 SLC26A11 RERE ESCO2 WDR90 NEK3 DCUN1D3 ZNF608 PDXK USP18 SKIDA1 KCTD11 FAM227B ENPP5 ZNF687 CEBPD CNNM1 ARAP3 MANEA PPP1R14C CTBP2 XTBD1
SLC75A1 CHST10 ZNF286A BAZ1A RND1 PPP1R18 CFAP298 SPEG MCAM BTBD19 SLX9 PHF21A TRIP13 REXO4 ANAPC2 RIMS2 PNKP SEC22A SLC25A39 SLC38A5 GALNTL5 LEF1 TGFB1 CPOX CD63
PHF10 RCAN1 AURKB WDR73 SQSTM1 AP3S2 MTFMT ZSCAN30 NRN1 NDST4 NLRP14 PFAS AP3S1 MIA2 UBAP2 CRYBG1 SMG7 H4C1 LENG8 DHDDS HOMER1 TRMT6 SNAI1 FAM162A CACNG8
CCDC47 NEXN NEDD4 WDR45 CALM1 SP1 GDF9 SLC30A7 VGLL3 RPS6KA2 GNAL CALM3 TAF1B PLA2G15 FASTK SLC22A11 MBTPS2 DDX42 SRRM1 MTG1 CLVS2 ZNF846 NIPA2 TRIB3 TNRC18
INPP5D ADAT2 DRC2 THNSL1 FGFRL1 SPRED2 ANKRD13B ALOX15 SENP8 PHB2 ENHO NECAP2 B3GALNT2 FMN2 EFL1 ANXA11 CYB561D2 TRABD2A FAM13A TRIM14 BRWD1 GUCY1A1 DNAI4 ARPC1A TTC1
MRPS34 MTO1 ROBO1 SNX1 MAPK14 PPP4R1 ETS2 PDZD7 TRIM38 FASTKD2 ACACA SPAG7 SH3BGRL GTF2I SLC6A1 ITIH3 PPM1L SCD CHLSN SAXO2 MTTP PTGR2 STX18 TPM4 ANKS1A
NDUFA12 MDM2 HELZ2 TNFRSF1B NR4A1 KANSL1 LCK BATF2 ZFAND2A STRN ISCA1 GPS2 GINS3 C1orf87 RDH11 KCNH3 ARF4 WIF1 EFCAB7 ANO5 SMIM10 ATAD1 RBFOX3 SYNGAP1 BBIP1
TNFRSF12A ZNF251 FITM2 COQ9 CNR1 AHCYL1 SLC12A9 TYW5 CCDC40 ERG28 MAIP1 RAB5C DEPDC1B IL17RA ZBTB25 MTOR PCNP YAP1 CAAP1 NBAS PRR14 PARP10 ATF7IP KHNYN TMEM191B
ZSCAN29 DUSP12 SYCE1L KDM5C NR2F2 JHY STRADB EIF2S3 GAS1 RIPOR2 CDKN2A ECM1 STX16 ZNF581 CCNC CNNM2 ZBTB35 ARRB2 PTK2B TRIM36 CPSF3 SKA3 PAXX NRIP1 ELAC2
PIK3R4 RBMS2 RFC4 PPP1R3D EME2 ADAM10 PEX3 TRIP4 LRIG3 GON4L PCLAF PRDX2 TMEM183A MB EIF3F ATP7A ANKRD10 RIMKLB MTBP ABCD3 SEPTIN11 CWC25 SLC46A1 ATP23 WDR1
DMAC2L SMG8 DHTKD1 C6orf141 SCG3 DOT1L ZC3H6 CCNB2 ITPKA SLCO2A1 SACK1G ID2 DMRT3 ZNF48 HOXC4 ZNF148 PHF11 COQ10A CXCL16 IKBKB MAST1 NELFE CTR9 HPSE IDE
COL4A2 HS3ST1 MLST8 PSMD3 MAN1A2 CD160 LIPA SMIM10L1 ARFRP1 ZNF263 BTG1 MTMR8 CHGB SLC16A1 DST NCK1 RPS27L WDR31 SF3A3 SLC44A1 ANGEL1 FHAD1 CNKSR3 ITGB3BP CATSPERG
ARHGAP11B ETV4 ADCYAP1 ATF7-NPFF CNTNAP2 ELOA IQCH RPL36AL HMGB1 COMMD3-BMI1 SEZ6L2 ZNF675 RRAS MTCH2 FAABTP NPRL2 MATR3 SDC4 SEC24B GIGYF2 ASPHD1 TRMT10A HSDL2 VPS39 EYA4
PHF12 LRP1B ADAP2 BORCS6 GPR37 FAM227A HAPLN2 MYBBP1A PSMC2 NCBP2AS2 RPL23A ZNF346 ZNF214 ATF7 SRSF10 CDC42 ADAR DYRK1A FAXDC2 UGDH TRAPPC9 DZIP1 UQCC2 EXD1 PGAM1
TTF2 ZNF852 OXCT1 GRWD1 ZDHHC12 C7orf25 TRAPPC10 NPM1 PTGFRN CLPTM1L COIL STON2 ADGRF2P PHRF1 CCDC169 GMPS RIPOR1 PHGDH CHSY3 NOL6 TYK2 LHFPL2 VOPP1 CFAP298-TCP10L MXRA7
PSMF1 ACADVL ALG14 ARHGAP1 CEP44 GSE1 SOX6 ZNF709 UBE2L3 KCNN2 PCDHB2 PPP3R1 CIAO2A KRR1 SVOP GGA1 POLI C1S TMEM101 TSC1 CAP2 GLUL PHLPP1 PAK1 ARID4B
PEF1 ST6GALNAC3 MAD2L1BP AP1S3 TTLL13 LAMP1 SPCS2 MGAT4B AP1S1 TBC1D7 CYP2S1 LDLRAD4 PRORP GGPS1 TIMM9 RPL41 DRD4 NFKBID TNFAIP8 TMEM41A TM2D1 SAR1A ENKUR MIX23 MRPL52
MAL2 CASTOR3P CCL4 IMPA1 DFFB R3HCC1L ZNF225 POGLUT2 POU4F1 LPGAT1 SLC25A16 H2BC18 MED21 APC SNX14 FBXO38 ENOX1 THTPA DTWD1 PLA2G4C XPO1 CXADR PYGL SEPTIN10 KDM2A
NDUFC2 LTK RNF13 DOP1B TRIM41 SINHCAF NUP88 GRAMD2A SEC22B CCDC88A SULF2 SHOX2 ZBTB18 PRC1 PTPN23 MAP3K8 GFI1B CMAS ZKSCAN2 ZNF462 PLCB2 MRPL41 PPP1CA JTB JOSD1
TMTC2 WDR27 AUTS2 ARHGEF7 FMO5 CDK4 CHST3 WNT8A CLDN23 SERP1 PPFIA2 PLAC1 RUNDC3A RPS7 TMEM130 HOXA9 SAXO5 NLGN1 PRKDC SMARCA2 INTS4 SLC26A6 DENND4A CREB3L1 DLK2
MOB4 NUP54 LRRC37B RPAIN TRIM15 SPATS2L SEPTIN1 CTNNA2 RAC3 NEO1 RMND1 C6orf120 ZNF280C STRAP UIMC1 CEP104 SURF1 GDPD5 GIT2 FSCN1 TTLL3 DHCR7 EIF3H MIGA1 PRDX1
EXTL2 SCAF11 LY6G6E SCN1B DDX39A TRAK2 PFKFB3 NAGLU EPCAM GLG1 SOWAHC FRAS1 NPRL3 EEF1AKMT2 CHP1 PASK SERPINF1 GPLD1 HOXC5 PIPOX HEY2 RAPGEFL1 AGMAT MEAK7 SURF2
TMEM191C MTHFD2 RIPPLY2 GSTCD QTGAL HNRNPL HUS1 PKNOX2 QSER1 HDAC5 MAPK8IP3 TARS2 TMEM59L ZNF324B FYN EBI3 SARNP FRMD7 ENOPH1 COPS3 VPS4B PSMB2 DNAAF3 PMM1 UBR7
RECQL5 HNRNPDL ARMH3 BIVM SNRPD1 RHOQ CIAPIN1 SPTB MASTL PPP1R42 UBAP2L ZNF775 GCNT1 ITGB8 MRPL48 LRRC41 BRD3OS GTF2E2 CNOT12 TRAM1 MCM8 CLDN4 AFTPH MAPKAP1 PLEKHM3
NCBP2 FRYL NUBP1 CEP85 NPAT TYRO3 ACER3 SOHLH2 FRA10AC1 MMP16 NARS2 TP53INP2 DCLRE1A ZNF286B ARRDC1 FYTTD1 POC1A COP1 DHX9 HEBP2 GXYLT2 SMG5 NLE1 TFDP1 SEPTIN6
PTPN2 TRIB1 IMPDH1 USPL1 RBM45 MSC KBTBD11 WDR74 CA8 LUZP1 AMPH HMGCLL1 IGSF11 TARBP2 DYNC2I2 SGSH ARTN PPP1R21 CBX4 NLN SETD7 ZNF700 OSBPL11 NDUFC2-KCTD14 SNRPC
HMGN5 CHCHD7 ITGB1BP1 MDH1B PPP2R5E PBX2 XRN2 TUBB2B STX4 PPP2R2C INSYN2A SUPT5H IGSF21 PDS5B GLCCI1 SLFN12 CD99 SMARCD2 PKD2L2 TSR2 RSRC1 INTS12 NOVA1 SSX7 MEN1
RFC1 SLC9A1 TRPM6 RAB10 COL6A1 FCHO2 PHLDA1 HDAC1 GLMP IPCEF1 XPO7 FAM89A TBC1D4 LTBP4 MAP4K5 MTCL1 ATP9B GTF2B CLIC5 ATG12 TMEM98 TEFM RRP12 RASEF NBN
STAT1 LRRN4 DNA2 RPN2 PDE8A TMEM229B H2BC4 ZNF564 NFATC4 SCARB1 ZNF233 ADAMTS1 SLC39A3 ABHD6 RTKN SFT2D3 SGK3 DCPH1 TMC6 DSE SNRNP35 RTN1 TRPC4 BRD9 MUC3A
FSD1 CFAP299 PDE11A TUT1 NAPSA TGFBI WASHC2A PLCH2 KIF14 NOP58 COPS6 STX16-NPEPL1 ITGB3 ARIH2 ZNF546 PAXBP1 TMEM216 CCBE1 CCDC159 VPS28 SNAP25 AQP4 DNMT1 AK5 SFT2D2
ADA PLXND1 SLC38A2 FUT3 STAT6 KMT2D EIF2AK2 TXNRD1 CNOT8 TTC28 SAP130 NR1H3 TWSG1 COMMD3 HDHD5 RUBCN MCM4 KIAA0586 C17orf58 NOTCH1 ENC1 ARPC4 ELOVL6 RB1CC1 RAD51C
AAGAB ZCCHC2 NTAN1 SYCE2 IL15RA EPS8 PPP2R1B OTUD6B CALM2 RPL36 H1-10 IL16 PDLIM5 BBLN RAB9A DZIP1L MRPL57 ZSCAN2 USP4 GDI2 TSLIG3B HELZ YME1L1 DHX8 BBX
SRP68 ESPN ARPC5 ANKRD40 CLCN3 KAT6A WWTR1 SLC29A2 ZNF518A PABPN1 MEF2A DHRS9 FBXO8 SLC2A1 HEXIM1 DRC4 EXOSC2 NOTCH2 ZNF793 DCAF4 BEST3 ZGPAT EEF1G HCST PPP1R12B
MAML3 SLC7A8 TEX14 CENPV SMAD5
